Organism: Homo sapiens
Source: Enrichr library Rare Diseases GeneRIF Gene Lists
Set type: genes associated with a disease
Resource: https://www.ncbi.nlm.nih.gov/gene/about-generif

Genes (89):
- GRIK1 (glutamate ionotropic receptor kainate type subunit 1)
- APP (amyloid beta precursor protein)
- ACAN (aggrecan)
- OPRM1 (opioid receptor mu 1)
- LITAF (lipopolysaccharide induced TNF factor)
- PSMD9 (proteasome 26S subunit, non-ATPase 9)
- IL4 (interleukin 4)
- TAC1 (tachykinin precursor 1)
- HLA-DRB1 (major histocompatibility complex, class II, DR beta 1)
- COL5A1 (collagen type V alpha 1 chain)
- DRD2 (dopamine receptor D2)
- MMP1 (matrix metallopeptidase 1)
- CX3CR1 (C-X3-C motif chemokine receptor 1)
- GABRB1 (gamma-aminobutyric acid type A receptor subunit beta1)
- NMNAT1 (nicotinamide nucleotide adenylyltransferase 1)
- CALCA (calcitonin related polypeptide alpha)
- MMP3 (matrix metallopeptidase 3)
- CTNNB1 (catenin beta 1)
- PMP22 (peripheral myelin protein 22)
- ITGA6 (integrin subunit alpha 6)
- HLA-DRB4 (major histocompatibility complex, class II, DR beta 4)
- GAL (galanin and GMAP prepropeptide)
- CILP (cartilage intermediate layer protein)
- IL10 (interleukin 10)
- RET (ret proto-oncogene)
- ADRA2A (adrenoceptor alpha 2A)
- CXCL10 (C-X-C motif chemokine ligand 10)
- VCAN (versican)
- CNR1 (cannabinoid receptor 1)
- SLC6A4 (solute carrier family 6 member 4)
- GDNF (glial cell derived neurotrophic factor)
- MAPK1 (mitogen-activated protein kinase 1)
- GFRA1 (GDNF family receptor alpha 1)
- ALAD (aminolevulinate dehydratase)
- GLRA1 (glycine receptor alpha 1)
- PTGER1 (prostaglandin E receptor 1)
- TGFB1 (transforming growth factor beta 1)
- DMPK (DM1 protein kinase)
- NFKB1 (nuclear factor kappa B subunit 1)
- HLA-DRB3 (major histocompatibility complex, class II, DR beta 3)
- ESR1 (estrogen receptor 1)
- APCS (amyloid P component, serum)
- NEFH (neurofilament heavy chain)
- BGN (biglycan)
- SERPING1 (serpin family G member 1)
- TTR (transthyretin)
- IFNG (interferon gamma)
- WNT9A (Wnt family member 9A)
- PGR (progesterone receptor)
- CRP (C-reactive protein)
- GSTP1 (glutathione S-transferase pi 1)
- TNC (tenascin C)
- IL4R (interleukin 4 receptor)
- SCN10A (sodium voltage-gated channel alpha subunit 10)
- CHRM1 (cholinergic receptor muscarinic 1)
- HLA-DQB1 (major histocompatibility complex, class II, DQ beta 1)
- HOMER1 (homer scaffold protein 1)
- GAD1 (glutamate decarboxylase 1)
- PTGS2 (prostaglandin-endoperoxide synthase 2)
- NRG1 (neuregulin 1)
- HLA-A (major histocompatibility complex, class I, A)
- ADRA2C (adrenoceptor alpha 2C)
- IL2 (interleukin 2)
- ITGB4 (integrin subunit beta 4)
- BDNF (brain derived neurotrophic factor)
- TNF (tumor necrosis factor)
- HLA-B (major histocompatibility complex, class I, B)
- ESR2 (estrogen receptor 2)
- VEGFA (vascular endothelial growth factor A)
- ACE (angiotensin I converting enzyme)
- IL1RN (interleukin 1 receptor antagonist)
- ACTA2 (actin alpha 2, smooth muscle)
- SNCA (synuclein alpha)
- IL1B (interleukin 1 beta)
- IL1A (interleukin 1 alpha)
- GABRA2 (gamma-aminobutyric acid type A receptor subunit alpha2)
- B2M (beta-2-microglobulin)
- GSTM1 (glutathione S-transferase mu 1)
- HTR1A (5-hydroxytryptamine receptor 1A)
- HTR2A (5-hydroxytryptamine receptor 2A)
- AVP (arginine vasopressin)
- NES (nestin)
- IL6 (interleukin 6)
- IL6R (interleukin 6 receptor)
- CCN2 (cellular communication network factor 2)
- COMT (catechol-O-methyltransferase)
- CNTF (ciliary neurotrophic factor)
- GCH1 (GTP cyclohydrolase 1)
- ADRA1A (adrenoceptor alpha 1A)

Gene list: Mononeuritis multiplex
